Organism: Homo sapiens
Source: Orphanet rare diseases and associated genes

Associated genes (2):
- HLA-DQB1 (major histocompatibility complex, class II, DQ beta 1): biomarker tested, (not yet assessed) PMID:14669136 PMID:8181961
- HLA-DRB1 (major histocompatibility complex, class II, DR beta 1): biomarker tested, (not yet assessed) PMID:14669136 PMID:8181961

Disease: Pediatric multiple sclerosis
Pediatric multiple sclerosis (MS) is a rare multiple sclerosis variant characterized by the onset of multiple sclerosis (i.e. one or multiple episodes of clinical CNS symptoms consistent with acquired CNS demyelination, with radiologically proven dissemination of inflammatory lesions in space and time, following exclusion of other disorders) before the age of 18 years old. Pediatric MS patients present a predominantly relapsing-remitting course with first attack usually consisting of optic neuritis, transverse myelitis, acute disseminated encephalomyelitis and monofocal or polyfocal neurological deficits. A high burden of T2-hyperintense lesions on initial MRI, primarily of the supratentorial region and/or of the cervical spinal cord, has been reported.
Identifier: ORPHA:477738
Parent terms: is a Multiple sclerosis variant
